GO term: microtubule sliding
Species: Gallus gallus
Database: Gene Ontology annotations
Description: The movement of one microtubule along another microtubule.
Identifier: GO:0051012
Synonyms: microtubule translocation
Parent terms: is a microtubule-based movement
Aspect: biological process
Evidence codes: IEA electronic annotation

Genes annotated directly (1):
- PAFAH1B1 (platelet activating factor acetylhydrolase 1b regulatory subunit 1): involved in, IEA
